cardiac ventricle formation (GO:0003211)
Danio rerio, FishEnrichr library GO Biological Process GeneRIF Predicted zscore

Set type: genes predicted for the term from their co-expression with genes already linked to it

Genes (99):
ctsk, notch1b, cdon, jag1b, dusp6, gli2b, hspg2, efemp2a, itgb1a, gata5, vgll4b, tgfb3, kat6a, wwtr1, mmp15b, tet3, tfap2c, prdm5, cdh5, akt2, tbx2b, erbb3b, erbb3a, meis1b, rock2a,
myo1ea, runx1, heg1, tet1, fgfr2, rhoua, hoxb4a, igf2bp1, net1, lrp5, inppl1a, myh10, sptan1, creb3l2, qkia, gata4, pdgfrb, tgfb1a, myo1cb, wnt5b, kdr, ephb4a, kitlga, gli2a, adgra2,
pdgfra, col12a1a, pkd2, ahr2, macf1a, kdrl, fn1b, yap1, canx, col1a1b, fermt2, slit3, ccdc80, cav1, notch3, il6st, dysf, sox9a, p4ha2, zbtb16a, cdh2, gsk3ba, pappa2, scube3, lbx2,
lama1, krt8, klf6a, lamb1a, col12a1b, col4a6, vclb, foxo4, plod1a, cemip2, quob, frem1b, foxc1b, fbn3, piezo1, hmcn2, zeb1b, ltbp3, myo18ab, ppp2r3a, nes, eng, igf2b, col18a1a
